# alpha 1-antitrypsin deficiency

Organism: Homo sapiens
Source: DISEASES (Jensen lab), knowledge channel; confidence from 1 to 5

A plasma protein metabolism disease that has material basis in defective production of the protease inhibitor alpha 1-antitrypsin (A1AT), leading to decreased A1AT activity in the blood and lungs, and deposition of excessive abnormal A1AT protein in liver cells.

Genes annotated directly (1):
- SERPINA1 (serpin family A member 1): confidence 5, MedlinePlus

Identifier: DOID:13372
Synonyms: A1ATD; AAT deficiency; alpha 1-antitrypsin deficiencies; alpha-1-antitrypsin deficiency, autosomal recessive; alpha-1 protease inhibitor deficiency; Alpha-1 Related Emphysema
Parent terms: is a plasma protein metabolism disease; is a liver disease; is a lung disease; is a Subcutaneous Emphysema
